# phosphatidylcholine catabolic process

Organism: Schizosaccharomyces pombe
Source: Gene Ontology annotations
Aspect: biological process
Evidence codes: ISO sequence orthology

The chemical reactions and pathways resulting in the breakdown of phosphatidylcholines, any of a class of glycerophospholipids in which the phosphatidyl group is esterified to the hydroxyl group of choline.

Genes annotated directly (1):
- nte1 (lysophospholipase): involved in, ISO

Identifier: GO:0034638
Synonyms: phosphatidylcholine breakdown; phosphatidylcholine catabolism; phosphatidylcholine degradation
Parent terms: is a phosphatidylcholine metabolic process; is a glycerophospholipid catabolic process
